positive regulation of reciprocal meiotic recombination
Canis lupus familiaris, Gene Ontology annotations

Any process that increases the frequency, rate or extent of recombination during meiosis. Reciprocal meiotic recombination is the cell cycle process in which double strand breaks are formed and repaired through a double Holliday junction intermediate.

Identifier: GO:0010845
Parent terms: is a regulation of reciprocal meiotic recombination; is a positive regulation of meiotic nuclear division; is a positive regulation of DNA recombination
Regulates: positively regulates reciprocal meiotic recombination
Aspect: biological process
Evidence codes: IEA electronic annotation

Genes annotated directly (2):
- ZNF467 (zinc finger protein 467): involved in, IEA
- LOC100686099 (zinc finger protein 84): involved in, IEA
